GO term: spindle microtubule
Species: Caenorhabditis elegans
Database: Gene Ontology annotations
Description: Any microtubule that is part of a mitotic or meiotic spindle; anchored at one spindle pole.
Identifier: GO:0005876
Parent terms: is a microtubule; part of spindle
Child terms with annotated genes: astral microtubule (10); kinetochore microtubule (6); mitotic spindle microtubule (3)
Aspect: cellular component
Evidence codes: IBA biological aspect of ancestor; IDA direct assay; IEA electronic annotation

Genes annotated directly (9):
- tbb-1 (Tubulin beta chain): located in, IDA PMID:14702387
- tbb-2 (Tubulin beta-2 chain): located in, IDA PMID:14565976
- rec-8 (Meiotic recombination protein rec-8): located in, IDA (existence overlaps male meiosis II) PMID:23401519
- sup-35 (Regulator of microtubule dynamics protein 1): is active in, IBA | located in, IEA
- dnc-2 (putative dynactin subunit 2): located in, IDA PMID:17947426
- dyrb-1 (Dynein light chain roadblock): located in, IDA PMID:17908918
- dyn-1 (Dynamin): located in, IDA PMID:12498685
- ify-1 (Securin-like protein): located in, IDA (part of germ cell) PMID:23578927
- rmd-1 (Regulator of microtubule dynamics protein 1): is active in, IBA | located in, IDA PMID:18070910; IEA

Genes annotated directly: is active in, IBA (12):
cls-2, rmd-2, rmd-3, cls-3, ska-1, F33H2.6, air-1, C16C8.18, bmk-1, air-2, rmd-6, cls-1

Further genes annotated to more specific terms (15):
cdc-14 czw-1 dnc-1 ebp-1 klp-7 lin-5 maph-9 pph-6 ric-8 rod-1 saps-1 tac-1 tpxl-1 zyg-8 zyg-9
